Organism: Homo sapiens
Source: Gene Ontology annotations
Aspect: biological process
Evidence codes: IDA direct assay; IGI genetic interaction; IMP mutant phenotype; NAS non-traceable author statement

Genes annotated directly (8):
- MIR200C (microRNA 200c): involved in, IMP (occurs in cardiac muscle cell; causally upstream of regulation of cardiac muscle contraction) PMID:29373717
- MIR208A (microRNA 208a): acts upstream of, IDA (occurs in regular atrial cardiac myocyte) PMID:27545043
- MIR208B (microRNA 208b): acts upstream of, IDA (occurs in regular atrial cardiac myocyte) PMID:27545043
- PPP3CA (protein phosphatase 3 catalytic subunit alpha): involved in, NAS PMID:17640527
- PPP3CB (protein phosphatase 3 catalytic subunit beta): involved in, NAS PMID:17640527
- PPP3CC (protein phosphatase 3 catalytic subunit gamma): involved in, NAS PMID:17640527
- PPP3R1 (protein phosphatase 3 regulatory subunit B, alpha): involved in, NAS PMID:17640527
- PPP3R2 (protein phosphatase 3 regulatory subunit B, beta): involved in, NAS PMID:17640527

Complexes and other annotated entities (7):
- Calcineurin-Calmodulin complex, beta-R1 variant: involved in, NAS PMID:17640527
- Amyloid-beta protein 40/42 oligomeric complex: involved in, IGI with APP, UniProtKB:P35439 (occurs in hippocampal pyramidal neuron) PMID:17360908
- Calcineurin-Calmodulin complex, alpha-R2 variant: involved in, NAS PMID:17640527
- Calcineurin-Calmodulin complex, beta-R2 variant: involved in, NAS PMID:17640527
- Calcineurin-Calmodulin complex, alpha-R1 variant: involved in, NAS PMID:17640527
- Calcineurin-Calmodulin complex, gamma-R2 variant: involved in, NAS PMID:17640527
- Calcineurin-Calmodulin complex, gamma-R1 variant: involved in, NAS PMID:17640527

GO term: negative regulation of calcium ion import across plasma membrane
Any process that stops, prevents or reduces the frequency, rate or extent of calcium ion import across plasma membrane.
Identifier: GO:1905949
Synonyms: down regulation of calcium ion import across plasma membrane; down-regulation of calcium ion import across plasma membrane; downregulation of calcium ion import across plasma membrane
Parent terms: is a negative regulation of calcium ion import; is a negative regulation of calcium ion transmembrane transport; is a regulation of calcium ion import across plasma membrane
Regulates: negatively regulates calcium ion import across plasma membrane
